Organism: Homo sapiens
Source: singleCellBase
Tissue: Beta cells

Markers, PMID 31928884 (1):
COL5A2

Cell type: Enterochromaffin cells, Beta cells
Papers: Identification of a LIF-Responsive, Replication-Competent Subpopulation of Human beta Cells
